Organism: Homo sapiens
Source: miEAA, miRPathDB WikiPathways mature

microRNAs (178):
hsa-miR-196b-5p, hsa-miR-185-5p, hsa-miR-892b, hsa-miR-101-3p, hsa-miR-29c-3p, hsa-miR-326, hsa-miR-497-5p, hsa-miR-29b-3p, hsa-miR-758-3p, hsa-let-7c-5p, hsa-miR-133b, hsa-miR-148a-3p, hsa-miR-143-3p, hsa-miR-574-3p, hsa-let-7g-5p, hsa-miR-222-3p, hsa-miR-5692b, hsa-miR-126-3p, hsa-miR-361-5p, hsa-miR-193a-3p, hsa-miR-34b-5p, hsa-miR-718, hsa-miR-135a-5p, hsa-miR-26b-5p, hsa-let-7f-2-3p,
hsa-miR-496, hsa-miR-1185-2-3p, hsa-miR-18a-5p, hsa-miR-4691-3p, hsa-miR-638, hsa-miR-34c-5p, hsa-miR-133a-3p, hsa-miR-4666a-3p, hsa-miR-200c-3p, hsa-miR-590-5p, hsa-miR-34a-3p, hsa-miR-99b-5p, hsa-miR-518c-3p, hsa-miR-221-3p, hsa-miR-181a-5p, hsa-miR-449b-5p, hsa-miR-1-5p, hsa-miR-429, hsa-miR-300, hsa-miR-212-3p, hsa-miR-5000-5p, hsa-miR-155-5p, hsa-miR-15a-5p, hsa-miR-19a-3p, hsa-miR-4480,
hsa-miR-92a-1-5p, hsa-miR-18b-5p, hsa-miR-181b-5p, hsa-miR-135b-5p, hsa-miR-4261, hsa-miR-365a-3p, hsa-miR-30d-5p, hsa-miR-214-3p, hsa-miR-22-3p, hsa-miR-383-5p, hsa-miR-7-5p, hsa-miR-203a-3p, hsa-miR-6735-3p, hsa-miR-199a-3p, hsa-miR-106a-5p, hsa-miR-330-5p, hsa-miR-193b-3p, hsa-miR-34b-3p, hsa-miR-16-2-3p, hsa-miR-543, hsa-miR-125a-5p, hsa-miR-34a-5p, hsa-miR-223-3p, hsa-miR-450b-3p, hsa-miR-1268b,
hsa-miR-7849-3p, hsa-miR-582-5p, hsa-miR-6074, hsa-miR-33b-5p, hsa-miR-15b-5p, hsa-miR-105-5p, hsa-miR-5010-3p, hsa-miR-27a-3p, hsa-miR-9-3p, hsa-miR-885-5p, hsa-miR-744-5p, hsa-miR-503-5p, hsa-miR-125b-1-3p, hsa-let-7f-1-3p, hsa-miR-149-5p, hsa-miR-29a-3p, hsa-miR-668-3p, hsa-miR-452-5p, hsa-miR-585-3p, hsa-miR-875-5p, hsa-miR-184, hsa-miR-944, hsa-miR-96-5p, hsa-miR-513b-3p, hsa-miR-147a,
hsa-miR-4693-5p, hsa-let-7b-3p, hsa-miR-425-5p, hsa-miR-30a-5p, hsa-miR-370-3p, hsa-miR-2110, hsa-miR-6786-3p, hsa-miR-4783-5p, hsa-miR-196a-5p, hsa-miR-200c-5p, hsa-miR-449a, hsa-miR-20a-5p, hsa-miR-6512-5p, hsa-miR-26a-5p, hsa-miR-224-5p, hsa-miR-34c-3p, hsa-miR-98-5p, hsa-miR-296-5p, hsa-miR-92a-3p, hsa-miR-27b-3p, hsa-miR-145-5p, hsa-miR-668-5p, hsa-miR-1185-1-3p, hsa-miR-16-1-3p, hsa-miR-593-5p,
hsa-miR-139-5p, hsa-miR-374a-5p, hsa-miR-204-5p, hsa-miR-4803, hsa-miR-23b-3p, hsa-let-7a-5p, hsa-miR-200b-3p, hsa-miR-100-5p, hsa-miR-6859-3p, hsa-miR-6841-5p, hsa-miR-339-3p, hsa-miR-128-3p, hsa-miR-494-3p, hsa-miR-451a, hsa-miR-199a-5p, hsa-miR-5692c, hsa-miR-9-5p, hsa-miR-106b-5p, hsa-miR-8074, hsa-miR-138-5p, hsa-let-7a-3p, hsa-miR-6126, hsa-miR-6728-5p, hsa-miR-216b-5p, hsa-miR-1268a,
hsa-miR-140-5p, hsa-miR-486-5p, hsa-miR-93-5p, hsa-miR-6746-3p, hsa-miR-182-5p, hsa-miR-21-5p, hsa-miR-132-3p, hsa-miR-205-5p, hsa-miR-21-3p, hsa-miR-3144-3p, hsa-miR-20b-5p, hsa-miR-142-5p, hsa-miR-17-5p, hsa-miR-487b-3p, hsa-miR-98-3p, hsa-miR-4689, hsa-miR-6755-3p, hsa-miR-206, hsa-miR-30c-5p, hsa-miR-146a-5p, hsa-miR-378a-3p, hsa-miR-23a-3p, hsa-miR-381-3p, hsa-miR-376c-3p, hsa-miR-6808-3p,
hsa-miR-153-3p, hsa-miR-200a-3p, hsa-miR-550a-3p

microRNA set: Integrated Breast Cancer Pathway
